Organism: Saccharomyces cerevisiae S288C
Source: Gene Ontology annotations
Aspect: biological process
Evidence codes: IMP mutant phenotype

Genes annotated directly (1):
- ECM25 (Ecm25p): involved in, IMP PMID:34010635

Further genes annotated to more specific terms (2):
- OPT2 (Opt2p)
- VIP1 (inositol polyphosphate kinase VIP1)

GO term: regulation of unidimensional cell growth
Any process that modulates the frequency, rate or extent of unidimensional cell growth, the process in which a cell irreversibly increases in size in one [spatial] dimension or along one axis.
Identifier: GO:0051510
Parent terms: is a regulation of cell growth; is a regulation of cell morphogenesis; is a regulation of developmental growth
Regulates: regulates unidimensional cell growth
Child terms with annotated genes: positive regulation of unidimensional cell growth (1); regulation of monopolar cell growth (1); regulation of bipolar cell growth (1)
